Organism: Homo sapiens
Source: TFLink, small- and large-scale evidence

Targets (1):
PF4

Transcription factor: TIAL1 (TIA1 cytotoxic granule associated RNA binding protein like 1)
